very long-chain fatty acid catabolic process (GO:0042760)
Drosophila melanogaster, FlyEnrichr library GO Biological Process GeneRIF Predicted zscore

Set type: genes predicted for the term from their co-expression with genes already linked to it

Genes (88):
DNaseII, Acer, pyd3, Iris, PKD, Acsl, speck, Mhcl, ltl, Fmo-2, if, Gk1, GNBP3, Gpdh1, PGRP-LC, AkhR, Nep4, Lip4, foxo, Amph, Zasp66, nec, Mlp84B, Gpo1, svp,
fbl, Sap-r, Desat1, cry, Lpin, tim, tn, Apoltp, Adh, Irk2, Lsd-1, whd, Oda, pug, Sesn, Indy, Pink1, Idh, Gnmt, Men, eas, ACC, Pdh, Mfe2, Gba1b,
Rim2, CrzR, Alas, Aldh, sals, modSP, fon, LpR1, Thor, mAcon1, tsl, Idgf2, LpR2, Wdr62, anchor, mino, Tg, Eno, mxt, SPE, t, betaTub97EF, Idgf4, Tps1, v,
apolpp, D2hgdh, Nha2, Spn42Dd, Dif, HDAC6, CG6178, Treh, CLIP-190, daw, Marf, dsb, bgm
